Gene list: SC-33172 (GADD45B)
Species: Homo sapiens
Database: Harmonizome dataset NURSA Protein Complexes
Set type: protein complex
Association: protein-protein complex associations by identification of protein in complex recovered using IP-MS
Measurement: protein complex by immuno-precipitation followed by mass spectrometry

Genes (110):
- ACTL6A (actin like 6A)
- ALYREF (Aly/REF export factor)
- ANAPC1 (anaphase promoting complex subunit 1)
- ANAPC2 (anaphase promoting complex subunit 2)
- ANAPC4 (anaphase promoting complex subunit 4)
- ANAPC5 (anaphase promoting complex subunit 5)
- ANAPC7 (anaphase promoting complex subunit 7)
- ARID2 (AT-rich interaction domain 2)
- BIN1 (bridging integrator 1)
- C4B (complement C4B (Chido/Rodgers blood group))
- CAVIN1 (caveolae associated protein 1)
- CDC16 (cell division cycle 16)
- CDC20 (cell division cycle 20)
- CDC23 (cell division cycle 23)
- CDC27 (cell division cycle 27)
- CDC5L (cell division cycle 5 like)
- CLTCL1 (clathrin heavy chain like 1)
- CSTA (cystatin A)
- CUL2 (cullin 2)
- CUX1 (cut like homeobox 1)
- DCD (dermcidin)
- DDX21 (DExD-box helicase 21)
- DDX5 (DEAD-box helicase 5)
- DDX52 (DExD-box helicase 52)
- DKC1 (dyskerin pseudouridine synthase 1)
- DMAP1 (DNA methyltransferase 1 associated protein 1)
- EEF1G (eukaryotic translation elongation factor 1 gamma)
- EFTUD2 (elongation factor Tu GTP binding domain containing 2)
- ELOA (elongin A)
- EXOSC9 (exosome component 9)
- FANCI (FA complementation group I)
- FZR1 (fizzy and cell division cycle 20 related 1)
- GATAD2A (GATA zinc finger domain containing 2A)
- GTF2I (general transcription factor IIi)
- GTF3C1 (general transcription factor IIIC subunit 1)
- H2AC18 (H2A clustered histone 18)
- H2AZ1 (H2A.Z variant histone 1)
- HMBOX1 (homeobox containing 1)
- HNRNPA1 (heterogeneous nuclear ribonucleoprotein A1)
- HNRNPA2B1 (heterogeneous nuclear ribonucleoprotein A2/B1)
- HNRNPF (heterogeneous nuclear ribonucleoprotein F)
- HPS3 (HPS3 biogenesis of lysosomal organelles complex 2 subunit 1)
- HPS5 (HPS5 biogenesis of lysosomal organelles complex 2 subunit 2)
- HPS6 (HPS6 biogenesis of lysosomal organelles complex 2 subunit 3)
- HRNR (hornerin)
- HSP90AA1 (heat shock protein 90 alpha family class A member 1)
- HSP90AB1 (heat shock protein 90 alpha family class B member 1)
- HSPA1B (heat shock protein family A (Hsp70) member 1B)
- HSPA5 (heat shock protein family A (Hsp70) member 5)
- HSPA8 (heat shock protein family A (Hsp70) member 8)
- HSPD1 (heat shock protein family D (Hsp60) member 1)
- IARS1 (isoleucyl-tRNA synthetase 1)
- KCTD3 (potassium channel tetramerization domain containing 3)
- KHSRP (KH-type splicing regulatory protein)
- KIF21A (kinesin family member 21A)
- KLC3 (kinesin light chain 3)
- LMNA (lamin A/C)
- LMNB1 (lamin B1)
- MATR3 (matrin 3)
- MKI67 (marker of proliferation Ki-67)
- MVP (major vault protein)
- NAT10 (N-acetyltransferase 10)
- NEK2 (NIMA related kinase 2)
- NOLC1 (nucleolar and coiled-body phosphoprotein 1)
- NOP58 (NOP58 ribonucleoprotein)
- NPM1 (nucleophosmin 1)
- NUCLEOLIN (nucleolin multifunctional protein)
- NUMA1 (nuclear mitotic apparatus protein 1)
- OGFR (opioid growth factor receptor)
- PBRM1 (polybromo 1)
- PLOD3 (procollagen-lysine,2-oxoglutarate 5-dioxygenase 3)
- PNPT1 (polyribonucleotide nucleotidyltransferase 1)
- PPFIA1 (PPFI scaffold protein A1)
- PPFIA2 (PPFI scaffold protein A2)
- PPFIA4 (PPFI scaffold protein A4)
- PRPF3 (pre-mRNA processing factor 3)
- PRPF4 (pre-mRNA splicing tri-snRNP complex factor PRPF4)
- PUF60 (poly(U) binding splicing factor 60)
- RAD50 (RAD50 double strand break repair protein)
- RBP7 (retinol binding protein 7)
- RFC2 (replication factor C subunit 2)
- RIF1 (replication timing regulatory factor 1)
- RPL11 (ribosomal protein L11)
- RPL7 (ribosomal protein L7)
- RPL8 (ribosomal protein L8)
- RPS2 (ribosomal protein S2)
- RPS27A (ribosomal protein S27a)
- RPS3 (ribosomal protein S3)
- RUVBL2 (RuvB like AAA ATPase 2)
- SF3B1 (splicing factor 3b subunit 1)
- SH3GLB2 (SH3 domain containing GRB2 like, endophilin B2)
- SHKBP1 (SH3KBP1 binding protein 1)
- SHMT1 (serine hydroxymethyltransferase 1)
- SMARCA4 (SWI/SNF related BAF chromatin remodeling complex subunit ATPase 4)
- SMC3 (structural maintenance of chromosomes 3)
- SNRNP200 (small nuclear ribonucleoprotein U5 subunit 200)
- SNRNP40 (small nuclear ribonucleoprotein U5 subunit 40)
- SORD (sorbitol dehydrogenase)
- SPATA31H1 (SPATA31 subfamily H member 1)
- TCOF1 (treacle ribosome biogenesis factor 1)
- TFG (trafficking from ER to golgi regulator)
- TOP1 (DNA topoisomerase I)
- TOP2A (DNA topoisomerase II alpha)
- TOP2B (DNA topoisomerase II beta)
- TRIM21 (tripartite motif containing 21)
- TUBA3E (tubulin alpha 3e)
- UBP1 (upstream binding protein 1)
- VCP (valosin containing protein)
- XRCC6 (X-ray repair cross complementing 6)
- ZNF529 (zinc finger protein 529)
